# NONHSAG048766

Organism: Homo sapiens
Source: miEAA, NPInter mature

microRNAs (9):
- hsa-miR-125a-3p
- hsa-miR-125b-5p
- hsa-miR-192-3p
- hsa-miR-215-5p
- hsa-miR-216a-3p
- hsa-miR-339-5p
- hsa-miR-367-3p
- hsa-miR-4319
- hsa-miR-874-3p
